# Cataract mental retardation hypogonadism

Organism: Homo sapiens
Source: Enrichr library Rare Diseases AutoRIF Gene Lists
Set type: genes associated with a disease
Resource: https://amp.pharm.mssm.edu/geneshot/

Genes (10):
BORA CA1 CA2 CRYBB2 CRYBB3 RAB18 RAB3A RAB3GAP1 RAB3GAP2 TBC1D20
